Organism: Mus musculus
Source: Enrichr library MGI Mammalian Phenotype 2017
Set type: genes associated with a phenotype

Genes (15):
Ar, Atp2a1, Casq1, Clcn1, Col19a1, Dmd, Irag1, Mbnl2, Mybpc3, Npr2, Prkg1, Ryr1, Scn4a, Scn8a, Tardbp

Gene set: MP:0003157 impaired muscle relaxation
